Set: SM(d17:1/24:1(15Z))
Species: Homo sapiens
Database: Harmonizome dataset HMDB Metabolites of Enzymes
Link: http://www.hmdb.ca/metabolites/HMDB11696
Set type: metabolite
Association: protein-metabolite associations by manual literature curation
Measurement: association by literature curation

Genes (48):
- LBP (lipopolysaccharide binding protein)
- CD1C (CD1c molecule)
- GBGT1 (globoside alpha-1,3-N-acetylgalactosaminyltransferase 1 (FORS blood group))
- PIGY (phosphatidylinositol glycan anchor biosynthesis class Y)
- GM2A (ganglioside GM2 activator)
- CPTP (ceramide-1-phosphate transfer protein)
- GBA2 (glucosylceramidase beta 2)
- SMPD1 (sphingomyelin phosphodiesterase 1)
- PIGG (phosphatidylinositol glycan anchor biosynthesis class G (EMM blood group))
- PIGK (phosphatidylinositol glycan anchor biosynthesis class K)
- SMPD4 (sphingomyelin phosphodiesterase 4)
- ENPP7 (ectonucleotide pyrophosphatase/phosphodiesterase 7)
- GLTP (glycolipid transfer protein)
- B3GAT1 (beta-1,3-glucuronyltransferase 1)
- PLEKHA8P1 (pleckstrin homology domain containing A8 pseudogene 1)
- PLCD3 (phospholipase C delta 3)
- PLEKHA8 (pleckstrin homology domain containing A8)
- CD1A (CD1a molecule)
- CD1B (CD1b molecule)
- PIGT (phosphatidylinositol glycan anchor biosynthesis class T)
- PIGW (phosphatidylinositol glycan anchor biosynthesis class W)
- PIGZ (phosphatidylinositol glycan anchor biosynthesis class Z (Gwada blood group))
- GLTPD2 (glycolipid transfer protein domain containing 2)
- PIGN (phosphatidylinositol glycan anchor biosynthesis class N)
- PIGB (phosphatidylinositol glycan anchor biosynthesis class B)
- NPC2 (NPC intracellular cholesterol transporter 2)
- PIGP (phosphatidylinositol glycan anchor biosynthesis class P)
- PIGC (phosphatidylinositol glycan anchor biosynthesis class C)
- PIGQ (phosphatidylinositol glycan anchor biosynthesis class Q)
- B3GALT5 (beta-1,3-galactosyltransferase 5)
- PIGA (phosphatidylinositol glycan anchor biosynthesis class A)
- PIGO (phosphatidylinositol glycan anchor biosynthesis class O)
- PIGM (phosphatidylinositol glycan anchor biosynthesis class M)
- GPAA1 (glycosylphosphatidylinositol anchor attachment 1)
- CD1D (CD1d molecule)
- SMPD2 (sphingomyelin phosphodiesterase 2)
- SAMD8 (sterile alpha motif domain containing 8)
- SMPD3 (sphingomyelin phosphodiesterase 3)
- B3GNT5 (UDP-GlcNAc:betaGal beta-1,3-N-acetylglucosaminyltransferase 5)
- PIGF (phosphatidylinositol glycan anchor biosynthesis class F)
- PIGS (phosphatidylinositol glycan anchor biosynthesis class S)
- PIGL (phosphatidylinositol glycan anchor biosynthesis class L)
- PIGX (phosphatidylinositol glycan anchor biosynthesis class X)
- PIGV (phosphatidylinositol glycan anchor biosynthesis class V)
- PSAP (prosaposin)
- CD1E (CD1e molecule)
- PIGH (phosphatidylinositol glycan anchor biosynthesis class H)
- PIGU (phosphatidylinositol glycan anchor biosynthesis class U)
